microRNA set: NOS1
Species: Homo sapiens
Database: miEAA, miRTarBase mature

microRNAs (17):
- hsa-miR-143-3p
- hsa-miR-146a-5p
- hsa-miR-147a
- hsa-miR-3622a-5p
- hsa-miR-3911
- hsa-miR-4269
- hsa-miR-4708-5p
- hsa-miR-4710
- hsa-miR-4770
- hsa-miR-574-5p
- hsa-miR-6088
- hsa-miR-644a
- hsa-miR-6715b-5p
- hsa-miR-6768-5p
- hsa-miR-6867-5p
- hsa-miR-7855-5p
- hsa-miR-8485
